Costimulation By CD28 Family R-HSA-388841
Homo sapiens, Enrichr library Reactome 2022

Set type: genes taking part in a curated pathway
Resource: https://reactome.org/download-data

Genes (68):
PPP2CB MAP3K8 HLA-DRB5 CSK HOXC13 MAPKAP1 CD80 PPP2R5B HLA-DRB1 PKN2 THEM4 SRC PIK3R2 PTPN6 CD3D AKT1 PKN1 PDCD1LG2 PIK3R1 LCK HLA-DQB2 CD86 PDPK1 FYN VAV1
ARHGEF7 MAP3K14 HLA-DRA CD3E TNFRSF14 GRB2 HLA-DRB4 GRAP2 CTLA4 RNASE1 CD28 MLST8 PPP2R5E PPP2R5D PPP2R5C LYN PIK3CA PPP2CA TRIB3 ICOSLG PDCD1 PIK3R3 TARP PTPN11 RICTOR
CD4 CD274 AKT2 BTLA ICOS HLA-DPA1 CDC42 CD247 MTOR HLA-DQA2 YES1 PPP2R1B HLA-DRB3 PPP2R5A HLA-DQA1 PRR5 AKT3 PPP2R1A
